# Kahrizi syndrome

Organism: Saccharomyces cerevisiae S288C
Source: Alliance of Genome Resources disease annotations
Evidence codes: IEA electronic annotation

A syndrome that is characterized by mental retardation, cataracts, coloboma, kyphosis, and coarse facial features and has material basis in mutation in the SRD5A3 gene.

Associated genes (1):
- DFG10 (putative polyprenol reductase): implicated via orthology, IEA based on SRD5A3 (Hsa)

Identifier: DOID:0050807
Synonyms: intellectual disability-cataract-coloboma-kyphosis syndrome; intellectual disability, Kahrizi type; KHRZ; mental retardation, cataract, coloboma, and kyphosis, autosomal recessive
Parent terms: is a autosomal recessive disease; is a intellectual disability; is a coloboma; is a syndrome; is a kyphosis; is a cataract; is a Facies
